Organism: Homo sapiens
Source: DisGeNET, all sources
Class: Disease or Syndrome

Score below 0.1, mostly text-mined (8):
- CXCR3 (C-X-C motif chemokine receptor 3)
- IL1B (interleukin 1 beta)
- PIGR (polymeric immunoglobulin receptor)
- SNCA (synuclein alpha)
- STAT4 (signal transducer and activator of transcription 4)
- ATG5 (autophagy related 5)
- PADI4 (peptidyl arginine deiminase 4)
- IL22 (interleukin 22)

Disease: Infection of digestive system
UMLS: C0729555
